rRNA (uridine-2'-O-ribose)-methyltransferase activity
Caenorhabditis elegans, Gene Ontology annotations

Catalysis of the reaction: a uridine in rRNA + S-adenosyl-L-methionine = a 2'-O-methyluridine in rRNA + S-adenosyl-L-homocysteine + H+.

Identifier: GO:0008650
Synonyms: rRNA (uridine-2'-O-)-methyltransferase activity
Parent terms: is a rRNA (uridine) methyltransferase activity; is a RNA 2'-O-methyltransferase activity
Aspect: molecular function
Evidence codes: IBA biological aspect of ancestor; IEA electronic annotation; ISS sequence or structural similarity

Genes annotated directly (2):
- F45G2.9 (rRNA methyltransferase 2, mitochondrial): enables, ISS; IBA; IEA
- H06I04.3 (Putative rRNA methyltransferase;rRNA methyltransferase): enables, IBA
